GO term: regulation of calcium import into the mitochondrion
Species: Canis lupus familiaris
Database: Gene Ontology annotations
Description: Any process that modulates the frequency, rate or extent of calcium import into the mitochondrion.
Identifier: GO:0110097
Parent terms: is a regulation of calcium ion transmembrane transport
Regulates: regulates calcium import into the mitochondrion
Child terms with annotated genes: negative regulation of calcium import into the mitochondrion (2)
Aspect: biological process
Evidence codes: IEA electronic annotation

Genes annotated directly (2):
- AFG3L2 (AFG3 like matrix AAA peptidase subunit 2): involved in, IEA
- SPG7 (SPG7 matrix AAA peptidase subunit, paraplegin): involved in, IEA

Further genes annotated to more specific terms (2):
MCUB UCP2
